Organism: Xenopus tropicalis
Source: Alliance of Genome Resources disease annotations
Evidence codes: IEA electronic annotation

Associated genes (1):
- rps7 (ribosomal protein S7): implicated via orthology, IEA based on RPS7 (Hsa)

Disease: Diamond-Blackfan anemia 8
A Diamond-Blackfan anemia that has material basis in heterozygous mutation in the RPS7 gene on chromosome 2p25.3.
Identifier: DOID:0111881
Synonyms: DBA8; RPS7-RELATED CONDITION; RPS7-related Diamond-Blackfan anemia
Parent terms: is a autosomal dominant disease; is a Diamond-Blackfan anemia
